Gene list: fibrinolytic
Species: Homo sapiens
Database: Harmonizome dataset GeneRIF Biological Term Annotations
Set type: biological term
Association: gene-biological term associations from literature-supported statements describing functions of genes
Measurement: association by literature curation

Genes (36):
- ANXA2 (annexin A2)
- APOA1 (apolipoprotein A1)
- BDKRB1 (bradykinin receptor B1)
- CPB2 (carboxypeptidase B2)
- ELANE (elastase, neutrophil expressed)
- F10 (coagulation factor X)
- F12 (coagulation factor XII)
- F13A1 (coagulation factor XIII A chain)
- F13B (coagulation factor XIII B chain)
- F2 (coagulation factor II, thrombin)
- F5 (coagulation factor V)
- F8 (coagulation factor VIII)
- FGA (fibrinogen alpha chain)
- GNRHR (gonadotropin releasing hormone receptor)
- HGF (hepatocyte growth factor)
- ICAM1 (intercellular adhesion molecule 1)
- IL6R (interleukin 6 receptor)
- IRS1 (insulin receptor substrate 1)
- ITGB3 (integrin subunit beta 3)
- MDK (midkine)
- NFKB1 (nuclear factor kappa B subunit 1)
- PLAT (plasminogen activator, tissue type)
- PLAU (plasminogen activator, urokinase)
- PLAUR (plasminogen activator, urokinase receptor)
- PLG (plasminogen)
- PML (PML nuclear body scaffold)
- PROC (protein C, inactivator of coagulation factors Va and VIIIa)
- RARA (retinoic acid receptor alpha)
- RARRES2 (retinoic acid receptor responder 2)
- SERPINC1 (serpin family C member 1)
- SERPINE1 (serpin family E member 1)
- SLC25A4 (solute carrier family 25 member 4)
- TGFB1 (transforming growth factor beta 1)
- THBD (thrombomodulin)
- TNF (tumor necrosis factor)
- VCAM1 (vascular cell adhesion molecule 1)
